Organism: Homo sapiens
Source: Harmonizome dataset GO Biological Process Annotations 2023
Set type: biological process
Association: gene-biological process associations from curated gene annotations
Measurement: association by literature curation

Genes (14):
BBS4 CEP290 CRB2 DZANK1 MYO7A RORB RP1 RPGRIP1 RPGRIP1L TH THY1 TULP1 USH1C VEGFA

Gene set: eye photoreceptor cell development
Development of a photoreceptor, a sensory cell in the eye that reacts to the presence of light. They usually contain a pigment that undergoes a chemical change when light is absorbed, thus stimulating a nerve. (Gene Ontology, GO_0042462)
Link: http://amigo.geneontology.org/amigo/term/GO_0042462
